Organism: Homo sapiens
Source: Probes & Drugs

Targets (8):
- LEF: biochemical pActivity 5.8
- MAPK1 (mitogen-activated protein kinase 1): biochemical pActivity 4.8
- AMPC: biochemical pActivity 4.9
- ALOX15 (arachidonate 15-lipoxygenase): biochemical pActivity 4.5
- NPSR1 (neuropeptide S receptor 1): biochemical pActivity 5.0
- RORC (RAR related orphan receptor C): biochemical pActivity 4.6
- TSHR (thyroid stimulating hormone receptor): biochemical pActivity 4.8
- LMNA (lamin A/C): biochemical pActivity 5.6

Compound: WAY-338009
